Organism: Gallus gallus
Source: miEAA, KEGG mature

microRNAs (2):
gga-miR-17-5p, gga-miR-302b-3p

microRNA set: Amino sugar and nucleotide sugar metabolism
